# TRPS1 (transcriptional repressor GATA binding 1)

Organism: Homo sapiens
Source: TransmiR v3, ChIP-seq

Level 1: binding at a predicted promoter (114):
hsa-mir-550b-1, hsa-mir-320b-1, hsa-mir-550b-2, hsa-mir-6513, hsa-mir-4789, hsa-mir-646, hsa-mir-5684, hsa-mir-663a, hsa-mir-3648-1, hsa-mir-8078, hsa-mir-550a-2, hsa-mir-181a-1, hsa-mir-3657, hsa-mir-4729, hsa-mir-29b-2, hsa-mir-4738, hsa-mir-6773, hsa-mir-12128, hsa-mir-1263, hsa-mir-1303, hsa-mir-181b-1, hsa-mir-6724-4, hsa-mir-3142, hsa-mir-629, hsa-mir-9902-2,
hsa-mir-9986, hsa-mir-3168, hsa-mir-33b, hsa-mir-3648-2, hsa-mir-1184-1, hsa-mir-6863, hsa-mir-6129, hsa-mir-6806, hsa-mir-5680, hsa-mir-4503, hsa-mir-4312, hsa-mir-1207, hsa-mir-620, hsa-mir-125b-2, hsa-mir-8086, hsa-mir-9898, hsa-mir-6778, hsa-mir-4668, hsa-mir-4429, hsa-mir-548e, hsa-mir-4790, hsa-mir-10396b, hsa-mir-12133, hsa-mir-1206, hsa-mir-1302-10,
hsa-mir-146a, hsa-mir-28, hsa-mir-3151, hsa-mir-568, hsa-mir-3132, hsa-mir-548b, hsa-mir-6772, hsa-mir-11401, hsa-mir-9-3, hsa-mir-4438, hsa-mir-3155a, hsa-mir-6859-2, hsa-mir-6730, hsa-mir-6529, hsa-mir-5010, hsa-mir-29c, hsa-mir-3174, hsa-mir-609, hsa-mir-3621, hsa-mir-99a, hsa-mir-6785, hsa-mir-649, hsa-mir-4710, hsa-mir-4258, hsa-mir-10400,
hsa-mir-548z, hsa-mir-6842, hsa-mir-5094, hsa-mir-548at, hsa-mir-548v, hsa-mir-4734, hsa-mir-5009, hsa-mir-1205, hsa-mir-6724-3, hsa-mir-12136, hsa-mir-203b, hsa-mir-4708, hsa-mir-6724-1, hsa-mir-5705, hsa-mir-1252, hsa-mir-1282, hsa-mir-3927, hsa-mir-10401, hsa-mir-6724-2, hsa-mir-1469, hsa-let-7c, hsa-mir-589, hsa-mir-6777, hsa-mir-3919, hsa-mir-6124,
hsa-mir-10396a, hsa-mir-1302-2, hsa-mir-587, hsa-mir-4505, hsa-mir-1302-3, hsa-mir-582, hsa-mir-5694, hsa-mir-4726, hsa-mir-5588, hsa-mir-3929, hsa-mir-30a, hsa-mir-3150b, hsa-mir-7977, hsa-mir-342

Level 2: binding at a promoter supported by high-throughput data (44):
- hsa-mir-1204
- hsa-mir-1236
- hsa-mir-1238
- hsa-mir-1294
- hsa-mir-135b
- hsa-mir-1825
- hsa-mir-203a
- hsa-mir-21
- hsa-mir-3125
- hsa-mir-3128
- hsa-mir-3139
- hsa-mir-3164
- hsa-mir-326
- hsa-mir-3662
- hsa-mir-378d-2
- hsa-mir-378j
- hsa-mir-3936
- hsa-mir-4259
- hsa-mir-4436b-1
- hsa-mir-4480
- hsa-mir-4485
- hsa-mir-4498
- hsa-mir-4640
- hsa-mir-4651
- hsa-mir-4727
- hsa-mir-4728
- hsa-mir-4756
- hsa-mir-4796
- hsa-mir-5001
- hsa-mir-5089
- hsa-mir-548d-1
- hsa-mir-548k
- hsa-mir-548s
- hsa-mir-5692b
- hsa-mir-584
- hsa-mir-6719
- hsa-mir-6779
- hsa-mir-6844
- hsa-mir-6859-1
- hsa-mir-6859-3
- hsa-mir-6866
- hsa-mir-6872
- hsa-mir-8085
- hsa-mir-937
